Whole Blood Female 30-39
Homo sapiens, Enrichr library GTEx Tissues V8 2023

Set type: genes expressed above or below average in a tissue or tissue sample
Resource: https://gtexportal.org/home/

Up-regulated or higher (100):
ABTB1, AGTRAP, ALOX5AP, APOBEC3A, APOBR, AQP10, AQP9, ARHGAP9, ARHGDIB, ARL11, BIN2, BST1, C16orf54, C19orf38, C1orf162, CD53, CDA, CFP, CSF3R, CXCR1, CYBA, EFHD2, EVI2B, FCER1G, FCGR1A,
FCGR2A, FCGR3B, FGD3, FLOT2, FPR1, FRAT1, FRAT2, FUT7, GLIPR2, GLT1D1, GMIP, GP9, GPR141, GPSM3, HCK, ICAM3, IGSF6, IL18RAP, IMPDH1, ITGB2, JAML, LILRA2, LILRA5, LILRA6, LILRB3,
LPAR2, LY6G6F, MEFV, MMP25, MNDA, MSRB1, MYD88, MYO1F, NCF1, NCF2, NCF4, NFAM1, NFE2, NLRC4, NLRP12, NPL, OSCAR, P2RY13, PF4, PGLYRP1, PLBD1, PPBP, PTAFR, PYCARD, PYGL,
R3HDM4, RASGRP4, REM2, RGL4, RGS19, RHOG, S1PR4, SECTM1, SELL, SELPLG, SHKBP1, SIGLEC5, SIRPB2, SLC22A4, SPI1, TALDO1, TIPE2, TLR1, TLR5, TREML1, TYROBP, VAV1, VNN2, VSIR, ZDHHC18
